GO term: phosphatidylserine catabolic process
Species: Drosophila melanogaster
Database: Gene Ontology annotations
Description: The chemical reactions and pathways resulting in the breakdown of phosphatidylserines, any of a class of glycerophospholipids in which the phosphatidyl group is esterified to the hydroxyl group of L-serine.
Identifier: GO:0006660
Synonyms: phosphatidylserine breakdown; phosphatidylserine catabolism; phosphatidylserine degradation
Parent terms: is a phosphatidylserine metabolic process; is a modified amino acid catabolic process; is a glycerophospholipid catabolic process
Aspect: biological process
Evidence codes: IBA biological aspect of ancestor

Genes annotated directly (2):
- CG1309 (uncharacterized protein): involved in, IBA
- CG15111 (uncharacterized protein): involved in, IBA
